HPO Gene-Disease Associations
Organism: Homo sapiens
Source: Harmonizome
Phenotype-causing gene mutations of human phenotypes from disease knowledgebases

RETREG1, WNK1 (acral ulceration leading to autoamputation of digits)
GALNS, GLB1, HYAL1 (keratan sulfate excretion in urine; An increased concentration of keratan sulfate in the urine. (Human Phenotype Ontology, HP_0012069))
HNRNPDL, TCAP (proximal upper limb amyotrophy; Muscular atrophy affecting proximally located muscles of the arms. (Human Phenotype Ontology, HP_0008948))
GSC (delayed ossification of pubic rami; Delayed maturation and calcification of the rami (branches) of the pubic bone. (Human Phenotype Ontology, HP_0008785))
GRIN2A (eeg with focal epileptiform discharges; EEG discharges recorded in particular areas of the A localized (focal) abnormality in cerebral electrical activity recorded along the scalp by electroencephalography (EEG). (Human Phenotype Ontology, HP_0011185))
CACNA1A (downbeat nystagmus; Downbeat nystagmus is a type of fixation nystagmus with the fast phase beating in a downward direction. It generally increases when looking to the side and down and when lying prone. (Human Phenotype Ontology, HP_0010545))
MOCS1, SUOX (abnormal urinary sulfate concentration; Abnormal concentration of sulfate in the urine. (Human Phenotype Ontology, HP_0012612))
PIKFYVE (speckled corneal dystrophy)
BRAF, DOCK8, IFIH1 (atopic dermatitis; A dermatitis that is a chronically relapsing inflammatory allergic response located_in the skin that causes itching and flaking. (Human Disease Ontology, DOID_3310))
JAG1 (butterfly vertebral arch; Butterfly vertebrae have a cleft through the body of the vertebrae and a funnel shape at the ends. (Human Phenotype Ontology, HP_0004617))
FLNA (partial fusion of carpals)
CLN8, FIG4, LGI1, SCN1A, TSC1 (focal seizures with impairment of consciousness or awareness; A partial seizure characterized by impairment or loss of consciousness. (Human Phenotype Ontology, HP_0002384))
GRIN2A (eeg with centrotemporal focal spike waves; EEG with focal sharp transient waves in the centrotemporal region of the brain (also known as the central sulcus), i.e., focal sharp waves of a duration less than 80 msec followed by a slow wave. (Human Phenotype Ontology, HP_0012557))
DKC1, NHP2, TINF2 (reticulated skin pigmentation)
ALG3, KCNJ2, SALL1 (deviation of the 5th toe)
MOCS1 (reduced xanthine dehydrogenase activity)
TREM2, TYROBP, VPS13A (atrophy/degeneration involving the caudate nucleus)
ATXN1, ATXN7 (genetic anticipation with paternal anticipation bias; A type of genetic anticipation observed predominantly upon transmission from affected males. (Human Phenotype Ontology, HP_0003744))
ALG6, F11, MGAT2, MPI, PMM2 (reduced factor xi activity)
ABCD3, INVS, NEK8, PEX1, SKIC3 (renal cortical microcysts; Cysts of microscopic size confined to the cortex of the kidney. (Human Phenotype Ontology, HP_0004734))
AXIN1, GATA3, HOXA13 (uterus didelphys; A malformation of the uterus in which the uterus is present as a paired organ as a result of the failure of fusion of the mullerian ducts during embryogenesis. (Human Phenotype Ontology, HP_0003762))
CFM1, CFTR, GUCY2C (meconium ileus; Obstruction of the intestine due to abnormally thick meconium. (Human Phenotype Ontology, HP_0004401))
GJA1 (vertebral hyperostosis; Excessive growth of the bones of the vertebral bodies. (Human Phenotype Ontology, HP_0008442))
GLB1, MCOLN1, NUP62, ST3GAL5 (developmental stagnation; A cessation of the development of a child in the areas of motor skills, speech and language, cognitive skills, and social and/or emotional skills. (Human Phenotype Ontology, HP_0007281))
MYH3 (whistling appearance; An abnormality of facial morphology characterized by a small mouth opening and constant contraction of the lips as if the patient were whistling. (Human Phenotype Ontology, HP_0000346))
PHGDH (yellow subcutaneous tissue covered by thin, scaly skin)
GCDH, LMNB1 (symmetric peripheral demyelination; A symmetric loss of myelin from the internode regions along myelinated nerve fibers of the peripheral nervous system. (Human Phenotype Ontology, HP_0007262))
BMP4, LHX4 (small sella turcica; An abnormally small sella turcica. (Human Phenotype Ontology, HP_0010538))
WRN (premature arteriosclerosis; Arteriosclerosis occuring at an age that is younger than usual. (Human Phenotype Ontology, HP_0005177))
DBH (abnormal ejaculation; Abnormality in the process of ejection of semen (usually carrying sperm) from the male reproductive tract. (Human Phenotype Ontology, HP_0012875))
